Organism: Homo sapiens
Source: Harmonizome dataset Pathway Commons Protein-Protein Interactions
Set type: interacting protein
Association: protein-protein associations from low-throughput or high-throughput protein-protein interaction data
Measurement: association by data aggregation

Genes (319):
ACACA, ACTA1, ACTB, ACTBL2, ACTC1, ACTG2, AFDN, ALYREF, ANXA2, AP2A1, AP2A2, AP2B1, AP3B2, AP3D1, APLP1, ARHGAP17, ARHGAP21, ARHGAP32, ARHGEF11, ARHGEF12, ARHGEF6, ARPC5, ARPC5L, ARR3, ARRB1,
ARRB2, ATP5F1A, ATP5F1B, ATR, BACH2, BCLAF1, BOLA2, BSN, C1QBP, CALD1, CALM1, CAMK2D, CAPN1, CAPZA1, CAPZA2, CCT6A, CDK13, CDK3, CDK4, CDK7, CENPF, CFL1, CHUK, CKAP4, CLIC1,
CLNS1A, CLTA, CLTB, CLTC, CNGA3, COPRS, CPA1, CPNE1, CPNE8, CSN2, CSNK1A1L, CSNK2A1, CTNNA1, CTNND1, CTPS1, CTTN, CUL5, DBN1, DCD, DDX1, DDX3X, DDX5, DGKG, DGKH, DGKZ,
DHRS2, DHX15, DKC1, DMD, DNAH3, DNM1, DPY30, DYNC1H1, EEF1A1, EEF1A2, EEF2, EFTUD2, EIF2AK4, EIF3I, EIF4B, EPB41L3, ERH, FASN, FBL, FLNA, G3BP1, G3BP2, GAPDH, GSN, H1-1,
H1-10, H1-2, H2AC13, H2AC21, H2AX, H2BC17, H3-3A, H4C6, HDAC2, HDLBP, HNRNPA0, HNRNPA1, HNRNPA3, HNRNPC, HNRNPD, HNRNPF, HNRNPH1, HNRNPH2, HNRNPK, HNRNPM, HNRNPR, HNRNPU, HSP90AA1, HSP90AB1, HSPA1B,
HSPA1L, HSPA5, HSPA6, HSPA7, HSPA8, HSPA9, HTATSF1, IGF2BP1, IGF2BP2, ILF3, INA, KCNAB1, KCTD3, KIF26A, KIF2C, KIF3A, KPNB1, KTN1, LBR, LEO1, LIMA1, LRP11, LRP1B, LRP4, MAP1B,
MAP3K1, MAP3K14, MAP3K7, MAPK1, MCM3, MOB1A, MPRIP, MRPL44, MYH1, MYH10, MYH9, MYL12B, MYL6, MYO1C, MYOCD, NAA10, NAP1L1, NDUFS1, NKTR, NOLC1, NONO, NOP10, NOP56, NPM1, NSUN2,
NUCLEOLIN, NUDC, NUF2, P4HB, PABPC1, PABPC3, PABPC4, PAICS, PAK5, PDE4D, PDHA1, PFKFB3, PHKA2, PIK3C2A, PIK3R2, PKM, PLA1A, POLR1A, POLR1B, POLR1C, POLR1E, POLR1F, POLR1G, POLR2E, POTEKP,
PPIA, PPM1A, PPM1B, PPP1R12A, PPP2R1A, PRMT1, PRMT5, PRP4K, PTBP1, PTCH2, RAB11FIP5, RAB1A, RANBP9, RANGAP1, RBM10, RGS3, ROCK1, RPA1, RPL11, RPL12, RPL14, RPL15, RPL18, RPL19, RPL21,
RPL22, RPL26, RPL28, RPL3, RPL30, RPL31, RPL35, RPL35A, RPL36, RPL4, RPL6, RPL7, RPL7A, RPLP0, RPLP1, RPLP2, RPN2, RPS13, RPS17, RPS19, RPS2, RPS3, RPS3A, RPS4X, RPS6,
RPS7, RPS8, S100A9, SAG, SCYL2, SDC3, SDHA, SERBP1, SET, SF3B1, SF3B2, SF3B3, SFPQ, SNRPD1, SNRPD2, SPIN1, SPIN3, SPINDOC, SPTAN1, SPTBN1, SRPK2, SRRM2, STAT1, STK38, STK38L,
STXBP5, TAB1, TCOF1, THRAP3, TMOD3, TMPO, TPM4, TRIM28, TRPV4, TTN, TUBA1A, TUBA1C, TUBA3C, TUBA4A, TUBA8, TUBB, TUBB2A, TUBB3, TUBB4A, TUBB4B, UBA52, UBB, UBC, UBR5, USP24,
VCP, VIM, VPS35, WDR26, WDR77, WEE1, XRCC5, XRCC6, YBX1, YBX3, YES1, YWHAB, YWHAE, YWHAG, YWHAH, YWHAQ, YWHAZ, ZRANB2, ZYX

Gene set: DGKE
diacylglycerol kinase, epsilon 64kDa. Diacylglycerol kinases are thought to be involved mainly in the regeneration of phosphatidylinositol (PI) from diacylglycerol in the PI-cycle during cell signal transduction. When expressed in mammalian cells, DGK-epsilon shows specificity for arachidonyl-containing diacylglycerol. DGK-epsilon is expressed predominantly in testis. [provided by RefSeq, Jul 2008] (NCBI Entrez Gene Database, 8526)
Link: http://www.ncbi.nlm.nih.gov/gene/8526
